# peroxisome proliferator activated receptor binding

Organism: Canis lupus familiaris
Source: Gene Ontology annotations
Aspect: molecular function
Evidence codes: IBA biological aspect of ancestor; IEA electronic annotation; ISS sequence or structural similarity

Binding to a peroxisome proliferator activated receptor, alpha, beta or gamma.

Genes annotated directly (6):
- ASXL1 (ASXL transcriptional regulator 1): enables, IBA; IEA
- ASXL2 (ASXL transcriptional regulator 2): enables, IBA; IEA
- ASXL3 (ASXL transcriptional regulator 3): enables, IEA
- HMGA1 (high mobility group AT-hook 1): enables, ISS; IEA
- MED1 (mediator complex subunit 1): enables, IEA
- TACC1 (transforming acidic coiled-coil containing protein 1): enables, IEA

Identifier: GO:0042975
Synonyms: PPAR binding
Parent terms: is a signaling receptor binding
